Set: PMC8931969-13148 2022 1261 MOESM2 ESM.xlsx-Table S4-Supplemental Table S4 SWI SNF Subunits Pulled Down With SMARCA4 In NL20
Species: Homo sapiens
Database: Enrichr library Rummagene signatures
Study: PMC8931969
Set type: gene sets mined from supplementary tables of open-access papers
Resource: https://rummagene.com/

Labelled down (21):
SMARCC2, SMARCD1, ARID1B, BCL7C, SMARCC1, ACTL6A, PBRM1, SMARCA4, BICRA, SMARCE1, DPF2, PHF10, SMARCD3, BRD9, DPF3, ARID1A, ARID2, SMARCB1, BRD7, BCL7A, SMARCD2
